Bed nucleus of the accessory olfactory tract
Mus musculus (genes given as human orthologs), Harmonizome dataset Allen Brain Atlas Adult Mouse Brain Tissue Gene Expression Profiles

Set type: tissue
Association: gene-tissue associations by differential expression of gene across tissues
Measurement: gene expression by in situ hybridization

High expression (1244):
CSDE1, RAB2A, TSLIG3B, CUZD1, MTERF1, CDK5, CDC73, PLD3, SLC34A2, CCDC122, HAUS5, CENPT, RPL21, GDF2, COMMD5, ZSCAN21, VRK2, MANSC4, ALDH3B1, RAD54L2, TCAF1, GINS4, TMEM128, ILF3, TEKT3,
INTS6, SLC13A5, IL17D, SMARCD3, NCAM2, EFNA2, NUAK1, DEUP1, TDRD3, TSGA10IP, TMEM9, BPIFB3, RIOK3, GAL3ST4, CCRL2, IL2RG, DISC1, SLC22A24, ADCY6, ADGRL3, PDE6A, BRINP3, SEMA3A, IGSF8, PDXP,
IFFO2, PNLIP, PLEC, CCDC59, SLC44A4, PSMD10, TCP1, SLC26A9, GNAZ, ZNF416, LCK, RAB3GAP1, GIN1, ARHGDIB, MSRB1, FGR, GRIN1, LGALS4, MAP3K12, CDO1, MCM4, TIFAB, SNCB, AQP7, KLK5,
KRT40, KLHL10, TMEM186, SUGT1, EIF4A3, PSMC3IP, SLC16A13, PRELID1, BAMBI, KLHL31, ARHGAP1, RAB11FIP3, GLRA3, SLC25A32, ALOX5, KDF1, CUL1, SCP2, MATK, SCLY, KCTD19, ZGPAT, SMPX, ZNF770, LYSMD3,
ABTB1, NR1I3, OPN1LW, EIF4ENIF1, NOXA1, NCAPH, ACAP3, SLC35D3, PRR15L, ODAPH, DHCR7, CCDC42, COPS8, PRSS21, ARF1, NUP43, ZBTB22, RAD54B, SELENOW, FRRS1, UBE2T, PDE6H, RC3H1, TTC38, RBM8A,
ZWINT, IL17A, SLC22A12, NYX, DPAGT1, SYN2, LMTK3, XIAP, UHRF1, MAGT1, ARID4A, SGCE, EARS2, HDDC3, C10orf90, PNMT, TM4SF4, GNAT2, MAP3K13, TMEM117, LRBA, VIL1, MEA1, MRO, UPP2,
GPR152, C14orf93, MECP2, AIFM1, ZKSCAN1, CENATAC, IRF7, KAT2A, E2F2, SPTLC1, GPN2, STC1, KPRP, SMC5, EXOSC2, CXCL13, IFITM3, PICK1, TNFAIP2, KDM8, PAFAH1B2, SYNGR3, KIDINS220, HINFP, RAD51AP1,
CCNB3, UMPS, MBL2, YLPM1, CLDN6, ERH, FCGR2A, CFAP57, KCNE4, CCNB1, IAPP, SLAIN1, SFXN1, ATG4A, DSG1, SLC19A3, ITIH4, OR9Q1, CNNM3, CRYBB1, SCN5A, PHLDA2, ALDH1L2, FLI1, TRIB2,
TMEM219, ROR2, APOC2, DCAF17, WNT8A, SEPTIN14, TMEM37, NUSAP1, FKBP14, TMEM81, ZNF606, MFNG, ASXL3, KCNQ1, TRIB3, HDGF, MACROD1, NEDD8, F2RL1, GALNT11, PISD, BCL2L12, SGO1, TRAM2, DOCK2,
GALNT5, CBX2, SLC5A2, CD38, MRPL27, UBXN2A, PARD6G, GJA5, CHST1, WDR47, NUP160, CCNB2, ZG16, CCIN, AFM, DPM3, TTLL3, FEM1B, KLHDC2, PKM, SSBP2, SYTL1, FAM241B, GABBR1, PNCK,
SPECC1, SEPTIN6, TMEM82, ATAT1, MUC15, RIOK2, SNX20, SLC18A1, TOMM6, PRNP, SLFNL1, CNOT1, GPC6, HSD3B2, EIF2A, AIMP1, CHEK1, FBXL2, ZFAND5, C11orf58, SLC44A3, FNDC3B, EIF2B1, MARCHF6, CSTF2,
ARMC7, RYBP, OR6S1, UBIAD1, ZDHHC12, NGRN, GNGT2, EMD, CLEC7A, MICAL2, SPICE1, DHX30, FIBIN, CARM1, CMTM7, AURKB, HOXB1, AP3D1, CTCF, MICU2, MARCKSL1, FBXO8, GIGYF2, METAP2, PREPL,
GABRB1, CDKN2C, CDH19, RNF121, ZNF354A, ANKRD26, HP1BP3, FCGBP, MRPL52, ACOT8, RNF167, SRBD1, PCK1, SUN5, SACK1F, MIP, CARD11, RMND1, FHL1, UCP2, CRTAP, EMID1, ZNF14, REG1A, PIAS4,
CSE1L, FBXW10, ASPHD2, HNRNPC, PRDX6, STEAP3, VSIG10, MYT1L, SERPINE1, EGLN2, C11orf24, NDUFAF3, GRAMD1A, G6PC1, MRPS33, CEP63, PDZK1IP1, SUFU, RBM46, ANTXR2, ZSWIM1, EPX, ERLIN1, SPIDR, AGPAT2,
RHBG, C8orf58, LMBR1L, HAS1, ARNT, YIPF4, GATA3, SMG9, SLC16A14, CDC14B, TMA16, ALCAM, TMEM217, CD2, PTGES3L, GJA3, CHIA, WBP4, OCLN, GTF2F1, BHLHA15, KCNJ16, EIF4G1, HNRNPDL, TLR6,
MRGPRX2, CEACAM1, RIOK1, SRP19, NIM1K, CDH16, CD226, SESN3, CD163, CSNK2A2, SDC4, PRKCZ, ZNF623, ANKMY2, MACC1, SNX4, DBN1, ZNF335, CD200R1, RNF2, MEP1A, STMN3, GALR3, IFRD2, EXOC2,
EXO5, PDSS1, HNMT, SPATA2L, MROH9, TEX56P, FANCI, VPREB3, TIMMDC1, SASH3, FBXL7, ANGEL1, LYPD3, SI, EGFR, ADAMTS13, SLAMF9, RGCC, ALDH18A1, PSME1, HYAL3, ARTN, B3GALT4, GABRG2, RPRM,
EMCN, AK2, ZNF483, ZCRB1, DMXL2, TUBGCP5, OTUD6A, BNIP2, SNAPC4, ADAM29, ADCY4, IL25, NLGN2, RAD17, VIPAS39, EPS8L1, REEP6, ABCG2, SGCD, GCLC, VSIR, ATP6V0D2, UNC119B, PEX6, CATSPER3,
ZBTB7C, MBOAT7, RNPC3, NELL2, PLIN5, TMEM213, RNPEPL1, AKAP11, LRRC45, BCL9L, DCDC2, NANOS1, SALL1, SLC43A1, SIM1, PELI2, PPEF1, EMP3, ARF6, RPL27, GCGR, MAT2A, AFG1L, EYA2, ABCB11,
PIK3C2A, NRXN1, ROBO4, HMG20B, GNMT, CTNNAL1, CCNA1, PROX2, CBX5, IL36B, MUSTN1, GATA6, POMK, RCC1L, SH2B1, LOC101929327, EVA1A, PNMA8B, SMPD2, ZFP42, BTG4, KDELR1, ENPP5, KYNU, ARMH1,
QPCT, GLRX2, N4BP2, KRT79, LPIN3, PLEKHA1, MDFI, SOX17, GRAP2, ARHGEF9, CUL2, KHDRBS1, CTRB2, KRTCAP2, CD99L2, GNL3L, CHIT1, ZNF226, CHMP1A, PSAP, C1GALT1, APLF, SLC1A5, GMNN, SLC51A,
SLC30A1, DCXR, PCDH17, MEIOB, PRR12, BNC1, ANKRD34A, DDX24, NEURL4, MTCL3, RBM19, PRSS45P, SCG2, TMEM164, KLHL36, SLX9, LIMA1, SNORC, IGSF6, NFU1, CDKN3, SIGLEC1, ERBB4, PXN, HAND1,
ANGPTL7, TADA1, PEX5, GUCY2F, IL27, ANAPC13, BTN2A2, PROC, FUT7, PBLD, CPA6, ILKAP, ZBTB34, KLHL5, CEP57L1, EFCAB7, HES5, CAMK2D, ZSCAN10, CCDC77, DPEP1, CCDC93, TEX35, FOXL1, DCBLD1,
P2RX1, SOX15, GPT, MOGAT2, PPP2CA, OAZ1, BCLAF1, TWNK, PRRC2B, WDR6, VPS4A, PHF12, MRPS16, CNFN, ZPR1, BMP2K, RRP36, GFI1, TFAP2A, BTBD9, YWHAG, SH2B2, SOST, GBP4, ADH7,
SFSWAP, GLIS1, GBP2, TMEM143, HNF4A, TSPAN10, ZSWIM3, TMEM11, KDM4B, TMPRSS11A, PPAT, RANGAP1, C1QC, N4BP1, L2HGDH, SELENOT, UGT1A3, AVEN, C2, SERPING1, KIF22, ZCCHC9, HMG20A, CD3E, CTSS,
EIF4EBP1, NME3, SEZ6L, MMP9, SLC38A10, HSPB8, IFT52, EEF2KMT, SGK2, TRMT6, TNFRSF12A, AEBP1, ZBTB12, MTSS2, BIK, PLEKHF1, RAB27A, SH3PXD2B, CRIP1, RPAP2, PENK, MGAT1, ASTN1, TXNDC5, SPEM1,
DACT1, ADAM7, ARSI, TPP1, ALG5, TES, ILDR1, HLCS, KIAA0753, UGDH, LCMT1, HTR2A, NOL11, ERAS, TRAM1L1, CHD3, ARHGAP29, TBX10, RBP4, PARP9, MEGF8, KRT76, ALDH3A1, ERMAP, NANP,
PDLIM5, SPINK1, PPP2CB, DBR1, PP2D1, CD53, ALDH16A1, B3GNT1, SERPINA1, MID1IP1, GAPVD1, TCF7L1, MEST, TXNDC9, POLR1H, PAOX, MFAP2, ZNF334, LYPD1, TMLHE, TTC5, GGT1, MGST2, LTBR, SMPD4,
SSH3, XPO7, TMC6, C9orf85, SLC30A3, MOV10, INO80, TAP2, RUNX1T1, SCN3B, MYL6B, PLPP2, AFG3L2, HTR3B, EIF6, SMTN, C19orf44, SECTM1, NSMCE1, NRAP, DCPH1, OR2C1, BROX, PRSS46P, CD200,
F8, GPR85, USP30, THUMPD1, MELTF, CCPG1, PEA15, HRAS, WIPF1, SNURF, MARVELD2, SERP1, CDRT4, PHF23, OSTC, ECT2, INSL5, C1orf56, SGSM1, C19orf25, CCKAR, TGFBR2, SLC25A35, ADH1C, GCH1,
UBE2H, FEZ1, CYREN, CARF, UGGT2, ZMIZ1, DSTYK, PIWIL1, LRP5, NME4, JUND, TWSG1, KDM4C, VPS51, ZNF613, DPEP3, TRIM26, EMC4, ARHGDIA, RNF24, MEF2A, MESD, SNX18, APP, YJU2,
DUT, FANCG, IFT56, HES2, FGF23, EHF, NEGR1, MYBPC2, PES1, CPA3, TNFSF18, WDR19, IFT70A, AP2S1, MYF6, SIN3B, NUP88, ISX, DSC3, PIF1, CLTRN, MAPRE3, TSPAN7, JARID2, OLFML3,
PAN3, GBGT1, FIGN, RNF183, SNED1, MKRN1, GUCA2A, STAMBPL1, SLCO4C1, PNISR, HUWE1, MCOLN3, DICER1, SLC28A1, ALX3, MSL1, WDR37, AUP1, B4GALT2, MATN1, REEP3, KIFC1, ENOX1, ISLR, CER1,
SOX2, MATN4, CPNE4, B3GALNT1, ASIC2, NMI, IFNA4, UNG, TRMT5, STAT5B, TBXAS1, TMC4, BUB1, ATXN7, PKHD1, ICOS, PWWP3B, PCDHA4, CCDC106, TOMM34, DDIT4L, SLC26A3, PFDN2, LAIR1, RNF212,
ETAA1, CIAO3, LYZL6, IFIT1B, UNC5D, CDCA3, NUDT3, NT5C3B, PIGA, RHOC, GMDS, GRIK1, SLC2A5, PKIG, OMA1, DHX57, EEFSEC, UPF1, LENEP, NAB2, BLOC1S1, DNAJC24, ERICH6, DENND4C, FAHD1,
CCL28, PABPN1L, DDX17, SIX1, AP3M2, PRRC1, MAGEB16, CD5, ENGASE, TRIR, KCNK13, MRPL21, LRRC25, ZMYND8, F10, ZNF3, HOXA4, NFIL3, XPNPEP2, TTC13, TMEM45A, ALDH3A2, SLFN5, MTMR6, PDC,
CIMAP1C, STAR, TMED1, EPB41L5, GLP2R, POFUT4, TCL1A, LRRC18, HSD17B2, GBA1, HHAT, RIMBP2, LUM, RPL17, NATD1, RAD54L, CLSTN3, RAB39A, MCFD2, HESX1, LUC7L, PHAX, ARF5, CLSPN, SLC31A2,
SOX14, AVP, GJB2, ISLR2, FAM50A, GP1BB, OSGIN1, NSUN2, SEMA3C, MRPL44, FMO1, AIRE, CCDC17, PLA2G4A, HNRNPL, FLCN, TLX3, ARV1, TMCO4, VPS28, TRAM1, LAPTM5, RGMB, DPYD, SLC52A2,
PAPOLG, CSMD3, CYTIP, ERO1A, GDF7, ANKRD40, PLCD3, KCNV2, CWC15, RABGAP1L, AMHR2, RPL14, POLR1G, RETN, RAD51D, ASPRV1, MYO1H, APOF, LYPLAL1, C3orf52, POR, PAPOLB, MSH4, ADCY3, BMP2,
HSF2, PAK2, CDCA5, PTGER4, BCO1, IL5RA, MEAF6, CD5L, MTMR10, ELAVL2, CGAS, SNX11, TLL2, IHH, APOA2, FAM89B, SUGP2, GTF2E2, MAN1B1, SLC28A2, MMP21, ACTL7B, TMEM79, SNRNP27, KAT14,
TAS2R39, OPN1SW, PUM1, MYO1G, SLC25A26, SLTM, LPAR4, SLC23A1, ENAM, SYCN, ERC2, SLC47A1, ATP6V1C1, KDM3B, DAB1, AMACR, ZNG1A, CRIPTO, ERLEC1, CAND1, RCC1, MTCH1, RSPO4, MTMR4, NOS2,
TTK, GRIA1, PABPC4, PCSK1, ITGA2, NDRG4, NR2E1, DENND10, TAPBPL, SMCR8, CPPED1, KIFC2, SLC67A2, CLK4, ADD2, PPM1G, RABL3, APBA3, EXOSC5, TASP1, INHA, MS4A1, BMP6, PROZ, RFC3,
TSPYL1, VASH1, PPP1R7, FAM167A, BDH2, NOL6, MECR, HNRNPH1, POU2AF1, SLC26A8, TNFAIP3, CD96, EVL, FNDC3A, FLVCR1, POLE, TRIM44, XIRP1, STK26, IL4, MOS, BMP15, DMRT1, ACER1, TMC2,
TCHHL1, SOAT2, BCAT2, SPC24, CCT8L2, HYAL4, TAPBP, ANKDD1B, IL18R1, GET4, TM7SF2, LAMC1, FGF9, CYB5D2, C1QB, ELOVL3, ERMP1, WDPCP, GRAMD2A, FKBP6, SDHAF2, C2CD3, HEATR6, RHEBL1, FSTL4,
SLC22A6, EIF1AD, TERT, WDR38, BLOC1S4, ANAPC5, UVSSA, AP2M1, RAX, MPP2, TNFAIP6, GPR15, CD74, CAVIN2, BTG3, CCL19, ZCCHC8, COL25A1, FAM149B1, CDH10, DNASE1L3, SFT2D2, CARNS1, SCNN1B, PACRG,
POLR3H, LRRN2, MASP2, SFXN2, NPY2R, JADE1, CD40LG, CYP27B1, SYT5, ACBD7, ZNF598, PGLYRP1, VWA1, SLC38A9, FBH1, PAH, ROMO1, PRF1, LY6G6D, GSC2, AIF1L, CCDC63, SDHC, AADAC, AP2A2,
FHL5, PRR5, CDH1, ZNF384, RBCK1, KCNMB3, DNAAF11, TRIQK, TGFB1I1, LILRA5, FGFBP1, VLDLR, PNRC2, NADSYN1, STXBP6, PAPOLA, PADI6, PIR, G3BP1, CCR10, SLC7A6OS, LYPD5, FBXO43, RTP2, PHLDA1,
CDC42EP5, AGTR1, VPS11, TRIM68, HOXD9, CDK20, ANKS4B, HNF1B, UCHL1, PCMTD2, PRELID3B, PDGFRL, CCDC25, PPP4C, ZC3H11D, GNAS, MYH4, NFXL1, OR2T1, H2AZ2, EFHC1, SLC27A1, MED7, TAAR2, NOC2L,
AIMP2, PHF14, TRAPPC6B, LSM12, UGT2B10, GRXCR1, MYH11, ATP6V0C, ANKRD10, BNIP5, POLR2B, PRPSAP2, CUX2, DNAI1, POLD2, THBD, CCN2, NUP35, MPG, LIME1, AAAS, MMP2, TCF21, CAPG, AAR2,
NUCB2, PIRT, TMEM39B, OPLAH, GARNL3, TRAF4, ATPAF2, DNMT1, HSD17B13, SNUPN, GNB1L, MAD2L1BP, LRR1, IL20RA, PQBP1, KLC3, LRRC30, TNFRSF17, CMSS1

Low expression (368):
PAK1IP1, EHMT1, CNST, BYSL, MVB12B, SPRR1A, HECW2, YIPF1, CSTF1, CRKL, LAMA3, FBXO27, ABCB8, GPBP1L1, ASB5, STX6, CCDC116, AMN, BRD7, QPRT, FNIP2, AK4, PMM1, EHD3, HNRNPUL2,
TBX3, SEC24A, ITFG2, FSIP2, MED13, ZBTB40, ITGB1BP1, ZNF354B, FAM234A, ZNF687, FES, VWA5B1, UBE2C, PPP1R10, TMEM184C, DDIT3, FAM193A, CARMIL2, MTOR, ROS1, NAF1, ZUP1, SGO2, MTHFD1, FBXO46,
BEAN1, SLC20A1, ZC4H2, MROH1, BBOF1, URGCP, PHB1, RNF103, SMG8, DHX35, CFAP36, TEDDM1, LNPEP, PRKRA, CEP55, KLC1, MARCHF11, AKT2, AUH, PDP2, PSMB2, UGCG, C10orf71, TADA2B, RBBP4,
COX4I2, CIMAP1D, STK38L, LYPLA1, BLTP3A, PSMD13, ABLIM1, BRSK2, PANK4, TMEM229A, SNPH, NEU1, RALB, MFSD12, AARD, COPS6, ODAM, DUS4L, P2RX4, CPD, PAG1, NEB, KCP, PEX13, NDUFB5,
SLC22A3, SNW1, PCID2, HAGH, TSPAN11, NDUFA1, EFCC1, BEST1, CLEC16A, ZNF383, VPS41, RMND5A, JRKL, MBD2, TEKTL1, WDR33, TBL1X, EGFL8, DYRK1B, BLTP3B, ANTKMT, GREM1, SLC12A4, COPS5, ING3,
RING1, PHF3, PTER, OR2B11, PLAA, NUDT19, GRM6, TLK1, SLC16A12, CTTNBP2NL, TSGA10, IGF1R, AIFM3, XRRA1, NDUFAF2, SRD5A3, SNRNP35, PMM2, TIMM13, STK11, SYTL2, CALR3, CRACR2B, SLC15A3, PPP2R2D,
POLR1D, MRPL34, ARK2C, PKN3, RINL, STRN4, CFAP74, RHPN1, CHN1, SMARCD2, ATIC, XBP1, IAH1, ASCC1, BAZ2A, TNFSF14, PLCXD2, MORC2, EIF4A2, PI4KA, DCDC1, COPS3, TESK1, COL19A1, PUSL1,
PCDHGB4, FAM174C, MED18, GZF1, PPIB, CCT6B, NDUFC1, CIMIP6, CYBC1, WDR20, ADAMTSL2, DNAJB14, PURG, DHDDS, RALGAPA2, ADORA2A, RALGAPA1, ZCCHC3, EIF5A2, TXN2, CTTN, SDCBP, WDTC1, MVB12A, ASPNAT,
DNMT3A, KIAA1614, AMIGO1, LARP4, ANO10, CCNDBP1, SUCLG1, OGDHL, KCNK7, MRGPRX4, NAA50, CKAP5, NDUFAF5, PRR15, MORN1, REPS2, CFAP300, TMEM154, CCDC97, NR1I2, CCDC18, MDGA2, TRIM36, ZFP91, CYTH1,
CKB, ACSM2A, COX4I1, ZDHHC9, METRN, STRAP, LTC4S, DYTN, SIK3, STRBP, PIERCE1, ZNF146, LLGL1, TMEM151A, NUP210, AFG2A, MYRFL, DNAJC25, FBXO31, DBX1, SYNE1, TMEM74, BBX, PLEKHS1, FBXO33,
SLC2A2, CYB5R2, ILRUN, RNF19B, COXFA4, ICE2, CTDP1, BCAR1, INTS12, GTPBP2, CDHR3, TBCD, KAT5, TEX44, CMIP, RRAS2, TCP11L1, STARD5, MSH5, PCM1, RABGAP1, NIPAL1, UGGT1, RUVBL2, STK36,
STIP1, RAD50, ZNF704, EDN1, USP8, DSC1, RWDD4, PALMD, TMEM266, CUEDC1, EIF4E2, PDE12, PKD1L2, ZNF18, RELB, DEPDC5, YEATS4, TOM1L2, ACBD5, RHOQ, PCDH10, ZFTRAF1, ZC3HAV1, SCGB1A1, MYO1D,
DNM3, LRRC14, LETM2, NCOR2, SENP8, MUL1, HERC3, CDCA8, ZYX, INSIG2, ACYP1, TOP1, MTREX, SNN, DOK1, ENTREP1, FGF18, CASTOR2, DNAJC8, STX8, ZBTB4, FAM185A, MOSPD2, SLC24A2, HTR4,
PPM1J, TRMT61A, CDC7, SEPTIN7, PRPSAP1, GGA3, SMARCD1, CCNL1, ZPLD1, SNRPD3, DNAH8, DTWD1, ERCC5, SSH1, RPS10, SPATA31G1, PPL, ATP9B, NFKBIB, FAM184A, FBXO44, PDIA6, ZW10, TSPO, LMF1,
PNLIPRP1, PIEZO1, ASB11, KBTBD2, RASA2, UNC5B, TRIM8, OSGIN2, RPS27A, RTRAF, SNX29, HAUS2, PSMF1, LAMTOR2, CLSTN2, CD207, STXBP3, NUP133
